Organism: Danio rerio
Source: Gene Ontology annotations
Aspect: molecular function
Evidence codes: ISS sequence or structural similarity

Genes annotated directly (1):
- mettl2a (methyltransferase 2A, methylcytidine): enables, ISS

Further genes annotated to more specific terms (2):
- ftsj1 (FtsJ RNA 2'-O-methyltransferase 1)
- nsun3 (NOP2/Sun RNA methyltransferase 3)

GO term: tRNA (cytidine) methyltransferase activity
Catalysis of the reaction: S-adenosyl-L-methionine + tRNA = S-adenosyl-L-homocysteine + tRNA containing methylcytosine.
Identifier: GO:0016427
Synonyms: tRNA (cytosine) methyltransferase activity
Parent terms: is a tRNA methyltransferase activity; is a S-adenosylmethionine-dependent methyltransferase activity
Child terms with annotated genes: tRNA (cytidine-N5)-methyltransferase activity (1); tRNA (cytidine-N3)-methyltransferase activity (1); tRNA (cytidine(34)-2'-O-ribose)-methyltransferase activity (1)
